# RP11-817O13.8

Organism: Homo sapiens
Source: miEAA, NPInter precursor

microRNAs (1):
- hsa-mir-30c-1
